synaptobrevin 2-SNAP-25-syntaxin-1a complex
Xenopus tropicalis, Gene Ontology annotations

A SNARE complex that contains synaptobrevin 2 (VAMP2), SNAP-25, and syntaxin 1a (or orthologs thereof).

Identifier: GO:0070044
Parent terms: is a SNARE complex
Aspect: cellular component
Evidence codes: IBA biological aspect of ancestor

Genes annotated directly (2):
- napa (NSF attachment protein alpha): part of, IBA
- napb (NSF attachment protein beta): part of, IBA
